rno-miR-382-3p
Rattus norvegicus, miRDB v6.0

Method: targets predicted by MirTarget, scored from 50 to 100; a score above 80 is most likely real

Predicted targets, score 80 to 90 (33):
- Gnpnat1 (glucosamine-phosphate N-acetyltransferase 1)
- Slbp (stem-loop histone mRNA binding protein)
- Stx12 (syntaxin 12)
- Gja1 (gap junction protein, alpha 1)
- Ncbp3 (nuclear cap binding subunit 3)
- Naa35 (N(alpha)-acetyltransferase 35, NatC auxiliary subunit)
- Azin1 (antizyme inhibitor 1)
- Otc (ornithine transcarbamylase)
- Mex3c (mex-3 RNA binding family member C)
- Sepsecs (Sep (O-phosphoserine) tRNA:Sec (selenocysteine) tRNA synthase)
- Anks1b (ankyrin repeat and sterile alpha motif domain containing 1B)
- Trhde (thyrotropin-releasing hormone degrading enzyme)
- Klhl29 (kelch-like family member 29)
- Crisp3 (cysteine-rich secretory protein 3)
- Alcam (activated leukocyte cell adhesion molecule)
- Pom121l2 (POM121 transmembrane nucleoporin-like 2)
- Cdh9 (cadherin 9)
- Inpp4a (inositol polyphosphate-4-phosphatase type I A)
- Dleu7 (deleted in lymphocytic leukemia, 7)
- Sae1 (SUMO1 activating enzyme subunit 1)
- Ube2d2 (ubiquitin-conjugating enzyme E2D 2)
- B4galt5 (beta-1,4-galactosyltransferase 5)
- Trim2 (tripartite motif-containing 2)
- Plpp1 (phospholipid phosphatase 1)
- Fubp1 (far upstream element binding protein 1)
- Ahcyl1 (adenosylhomocysteinase-like 1)
- Nab1 (Ngfi-A binding protein 1)
- Rpia (ribose 5-phosphate isomerase A)
- Btrc (beta-transducin repeat containing E3 ubiquitin protein ligase)
- Slc24a5 (solute carrier family 24 member 5)
- Sntn (sentan, cilia apical structure protein)
- Tmprss11g (transmembrane protease, serine 11G)
- Ccng2 (cyclin G2)

Predicted targets, score 90 to 100 (8):
Dazl, Myl12a, Pard6b, Rfpl4a, Pdia5, Asb5, Nfyb, Nova1
